Organism: Mus musculus (genes given as human orthologs)
Source: Harmonizome dataset MPO Gene-Phenotype Associations
Set type: phenotype
Association: gene-phenotype associations from phenotyping studies of knockout mice
Measurement: association by various assays depending on phenotype

Genes (37):
BEX1 ACHE COL13A1 SYNE1 CAV2 APLNR ACADVL PNPLA8 NCOA3 JSRP1 GNAI2 CAV1 KCNJ11 PFKM DES NLN PPARGC1B PPARGC1A SLC25A25 BUB1B MTERF2 MCU SCO2 SLC8A3 TPH1
PRKAB2 CACNA1C APLN IL10 SLC18A3 SLC6A6 DMD FABP3 ATP2A2 TTN MTMR14 SOD2

Set: fatigue
A subjective feeling of tiredness characterized by a lack of energy and motivation. (Human Phenotype Ontology, HP_0012378)
Link: http://www.informatics.jax.org/searches/Phat.cgi?id=MP:0002899
